TG(14:1(9Z)/18:3(9Z,12Z,15Z)/20:5(5Z,8Z,11Z,14Z,17Z))
Homo sapiens, Harmonizome dataset HMDB Metabolites of Enzymes

Link: http://www.hmdb.ca/metabolites/HMDB48272
Set type: metabolite
Association: protein-metabolite associations by manual literature curation
Measurement: association by literature curation

Genes (34):
- APOA1 (apolipoprotein A1)
- APOA4 (apolipoprotein A4)
- APOA5 (apolipoprotein A5)
- APOB (apolipoprotein B)
- APOC3 (apolipoprotein C3)
- APOE (apolipoprotein E)
- CD36 (CD36 molecule (CD36 blood group))
- CEL (carboxyl ester lipase)
- CES1 (carboxylesterase 1)
- CETP (cholesteryl ester transfer protein)
- CPT1A (carnitine palmitoyltransferase 1A)
- CPT1B (carnitine palmitoyltransferase 1B)
- CPT2 (carnitine palmitoyltransferase 2)
- DGAT1 (diacylglycerol O-acyltransferase 1)
- DGAT2 (diacylglycerol O-acyltransferase 2)
- LIPA (lipase A, lysosomal acid type)
- LIPC (lipase C, hepatic type)
- LIPE (lipase E, hormone sensitive type)
- LIPF (lipase F, gastric type)
- LIPG (lipase G, endothelial type)
- LPL (lipoprotein lipase)
- MGLL (monoglyceride lipase)
- MOGAT1 (monoacylglycerol O-acyltransferase 1)
- MOGAT2 (monoacylglycerol O-acyltransferase 2)
- MOGAT3 (monoacylglycerol O-acyltransferase 3)
- MTTP (microsomal triglyceride transfer protein)
- P4HB (prolyl 4-hydroxylase subunit beta)
- PLB1 (phospholipase B1)
- PNLIP (pancreatic lipase)
- PNLIPRP1 (pancreatic lipase related protein 1)
- PNLIPRP2 (pancreatic lipase related protein 2 (gene/pseudogene))
- PNPLA3 (patatin like domain 3, 1-acylglycerol-3-phosphate O-acyltransferase)
- PNPLA4 (patatin like domain 4, phospholipase and triacylglycerol lipase)
- SLC27A1 (solute carrier family 27 member 1)
